# stress fiber

Organism: Drosophila melanogaster
Source: Gene Ontology annotations
Aspect: cellular component
Evidence codes: IBA biological aspect of ancestor; IDA direct assay; IEA electronic annotation; IMP mutant phenotype

A contractile actin filament bundle that consists of short actin filaments with alternating polarity, cross-linked by alpha-actinin and possibly other actin bundling proteins, and with myosin present in a periodic distribution along the fiber.

Genes annotated directly (7):
- bnk (bottleneck): colocalizes with, IDA PMID:24798734
- DCTN4-p62 (Dynactin 4, p62 subunit): located in, IEA
- Naus (Nausicaa): located in, IDA PMID:31164339; IEA
- pigs (pickled eggs): colocalizes with, IBA
- Tm1 (Tropomyosin 1): colocalizes with, IMP PMID:27396338
- Zasp52 (Z band alternatively spliced PDZ-motif protein 52): is active in, IBA | located in, IDA PMID:24846727
- Zyx (Zyxin): is active in, IBA | located in, IDA PMID:19401336

Genes annotated directly: is active in, IBA (4):
Zasp67 Pldn CG42319 Zasp66

Identifier: GO:0001725
Synonyms: stress fibre
Parent terms: is a actomyosin; is a contractile actin filament bundle
